# tendinitis

Organism: Homo sapiens
Source: Rat Genome Database disease ontology annotations
Evidence codes: IAGP association of genotype and phenotype; ISO sequence orthology

Clinical syndrome describing overuse tendon injuries characterized by a combination of PAIN, diffuse or localized swelling, and impaired performance.

Genes annotated directly (6):
- CCN2 (cellular communication network factor 2): ISO PMID:19743505
- FMOD (fibromodulin): ISO PMID:19955224
- LRP5 (LDL receptor related protein 5): ISO PMID:23776285
- MFN2 (mitofusin 2): IAGP from ClinVar PMID:25741868
- MMP1 (matrix metallopeptidase 1): ISO PMID:22926534
- POSTN (periostin): ISO PMID:19743505

Further genes annotated to more specific terms (1):
HNF1B

Identifier: DOID:971
Synonyms: tendinitides; Tendinopathies; Tendinopathy; Tendinoses; Tendinosis; Tendonitides
Parent terms: is a muscular disease; is a myositis; is a Tendon Injuries
Child terms with annotated genes: tenosynovial giant cell tumor (1)
